# Mycoses

Organism: Homo sapiens
Source: Harmonizome dataset HuGE Navigator Gene-Phenotype Associations
Set type: phenotype
Association: gene-phenotype associations by automated GWAS curation
Measurement: genetic association by text-mining

Genes (27):
- HLA-DQB1 (major histocompatibility complex, class II, DQ beta 1)
- LBP (lipopolysaccharide binding protein)
- TLR10 (toll like receptor 10)
- TLR6 (toll like receptor 6)
- FCN3 (ficolin 3)
- TLR7 (toll like receptor 7)
- TLR9 (toll like receptor 9)
- SIGIRR (single Ig and TIR domain containing)
- MASP1 (MBL associated serine protease 1)
- FCN2 (ficolin 2)
- TLR1 (toll like receptor 1)
- IL23R (interleukin 23 receptor)
- MDM2 (MDM2 proto-oncogene)
- CCR6 (C-C motif chemokine receptor 6)
- TLR3 (toll like receptor 3)
- CTLA4 (cytotoxic T-lymphocyte associated protein 4)
- CYP2C19 (cytochrome P450 family 2 subfamily C member 19)
- CD14 (CD14 molecule)
- MBL2 (mannose binding lectin 2)
- TLR2 (toll like receptor 2)
- MASP2 (MBL associated serine protease 2)
- TLR4 (toll like receptor 4)
- TLR8 (toll like receptor 8)
- TLR5 (toll like receptor 5)
- CD93 (CD93 molecule)
- FCN1 (ficolin 1)
- NOD2 (nucleotide binding oligomerization domain containing 2)
